Set: Olivopontocerebellar Hypoplasia
Species: Homo sapiens
Database: Harmonizome dataset DisGeNET Gene-Phenotype Associations
Description: Hypoplasia of the cerebellum, pontine nuclei, and inferior olivary nucleus. (Human Phenotype Ontology, HP_0006955)
Link: https://www.disgenet.org/browser/0/1/0/C1857762
Set type: phenotype
Association: gene-phenotype associations curated from genetic association studies
Measurement: genetic association by data aggregation from genome-wide association and other genetic association studies

Genes (11):
- ATXN2 (ataxin 2)
- FKRP (fukutin related protein)
- GMPPB (GDP-mannose pyrophosphorylase B)
- PMM2 (phosphomannomutase 2)
- POMGNT1 (protein O-linked mannose N-acetylglucosaminyltransferase 1 (beta 1,2-))
- POMK (protein O-mannose kinase)
- POMT1 (protein O-mannosyltransferase 1)
- POMT2 (protein O-mannosyltransferase 2)
- RTTN (rotatin)
- TOE1 (target of EGR1, exonuclease)
- TSEN54 (tRNA splicing endonuclease subunit 54)
